# Mafb (MAF bZIP transcription factor B) (part 2 of 2)

Organism: Mus musculus
Source: UniBind robust binding sites
Method: ChIP-seq peaks with a well-placed motif match, within 1000 bases of a transcription start site; from most of the collection's experiments

Genes with a site, most supported first, continued:
Crk, Glod4, Mrm3, Git1, Proca1, Aldoc, ENSMUSG00000055072, Ccl8, Cct6b, Zfp830, Lig3, Gm11423, Slfn4, Slfn3, Taf15, Heatr6, Mrm1, Ppm1d, Ypel2, Trim37, Gm11491, Rad51c, Tex14, ENSMUSG00000095969, Rnf43,
Lpo, Utp18, Mbtd1, Spag9, Spop, Ube2z, Pnpo, Npepps, Gm11592, Cwc25, Cacnb1, ENSMUSG00000098992, Msl1, ENSMUSG00000077285, Krt10, Krtap2-4, Dnajc7, Nkiras2, Ghdc, Atp6v0a1, Cntnap1, Ccr10, Vps25, Aarsd1, Ifi35,
Tmem106a, Cd300lg, Tmem101, Slc25a39, Mir6931, Hexim1, Spata32, Plekhm1, Gosr2, C130046K22Rik, ENSMUSG00000106014, Tlk2, ENSMUSG00000099681, Snord104, Gm22711, ENSMUSG00000105884, Arsg, Slc16a6, Wipi1, Abca8a, 1700092K14Rik, Cd300ld, Unk, Wbp2, Foxj1,
Snhg16, Snord1c, Lgals3bp, Ccdc40, Tbc1d16, Reno1, ENSMUSG00000043993, P4hb, Alyref, Anapc11, Cbr2, Narf, Dnmt3a, Ncoa1, ENSMUSG00000112694, Rdh14, Gm24208, Trib2, ENSMUSG00000097580, E2f6, Slc66a3, Cimip5, Pdia6, Asap2, Gm25821,
ENSMUSG00000113745, Gm47713, Cbll1, ENSMUSG00000112171, Atxn7l1, Snx13, Agmo, Ifrd1, ENSMUSG00000064489, ENSMUSG00000064663, Gm10465, Prorp, Nfkbia, Mipol1, Trappc6b, Fbxo33, Prpf39, Pygl, Tmx1, 3110056K07Rik, Daam1, Slc38a6, Snapc1, Gm11042, ENSMUSG00000113031,
Sgpp1, Mthfd1, Gm47525, Churc1, Fut8, ENSMUSG00000112150, Atp6v1d, Gm17194, Rdh12, Actn1, Gm47766, Erh, Slc39a9, S2bpcox16, Synj2bp, Gm17191, ENSMUSG00000091947, Pcnx1, Dpf3, Acot4, ENSMUSG00000113475, Mideas, Ptgr2, Zfp410, Gm47484,
Dlst, Nek9, Gpatch2l, Snw1, ENSMUSG00000064412, Gm47567, Spata7, 1700064M15Rik, Efcab11, Tdp1, Gm10433, Gm48296, Gm48585, Gm48771, Cpsf2, Ndufb1, Syne3, Gskip, Yy1, Gm34220, Wdr20, Zfp839, Tecpr2, Cinp, Gm48405,
Klc1, Siva1, ENSMUSG00000097476, Tex22, Crip1, Tedc1, Gm37838, Ighv1-53, Ighv1-58, ENSMUSG00000105123, ENSMUSG00000094075, Rapgef5, Gm48838, Gm35413, Klf6, Pitrm1, ENSMUSG00000097009, Lgals8, Gm30239, B3galnt2, Gm47884, Cdk13, Gm5628, Yae1d1, Epdr1,
Sfrp4, Zkscan8, H2ac13, H2bc13, ENSMUSG00000105014, H3c10, ENSMUSG00000105238, ENSMUSG00000104608, H4c9, H2bc11, H2ac11, ENSMUSG00000105433, Zfp322a, H3c7, H1f2, 4930519D14Rik, Irf4, Gmds, ENSMUSG00000113965, Serpinb1a, Serpinb9b, Eci2, 1700011B04Rik, Cdyl, Gm47711,
Gm47732, Gm47751, ENSMUSG00000114638, Smim13, Tmem170b, Gm34466, Mylip, Gmpr, ENSMUSG00000114843, Gm37238, Fam120a, Omd, Ogn, Syk, Nfil3, Sfxn1, ENSMUSG00000080454, Tspan17, ENSMUSG00000094446, Gm47816, B4galt7, Hnrnpa0, ENSMUSG00000021557, Platr25, ENSMUSG00000096098,
Gm47584, Fancc, Ptch1, Ercc6l2, Gm47424, Zfp458, Zfp595, Gm17039, Gm28044, Zfp953, Zfp429, Zfp87, Gm26965, Zfp729b, Zfp738, ENSMUSG00000044081, Zfp65, D030007L05Rik, Ell2, ENSMUSG00000114125, Gm48302, Arsk, Skic3, Polr3g, Mblac2,
Cetn3, ENSMUSG00000097793, Tmem161b, A230107N01Rik, ENSMUSG00000089940, Atg10, Zcchc9, Msh3, Dhfr, Homer1, Arsb, Gm47210, Iqgap2, Gm48138, Tnpo1, Gm35215, Naip5, Naip6, Kdg4, Erbin, Gm47851, Adamts6, Rgs7bp, Rnf180, ENSMUSG00000042590,
Kif2a, Smim15, ENSMUSG00000109853, ENSMUSG00000114656, Il6st, Pelo, Gm10734, Itga1, Gm49395, Tcstv6a, Tcstv4, Fhit, Psmd6, Gm48860, Nr1d2, Saysd1, Kcnk16, Usp54, Myoz1, Chchd1, ENSMUSG00000095087, ENSMUSG00000097577, Samd8, Gm47601, Polr3a,
Gm26660, Gm32307, Arf4, ENSMUSG00000090861, Selenok, Tkt, Sfmbt1, Nt5dc2, Eaf1, Mettl6, Dph3, Oxnad1, Gm49029, Arhgap22, Mapk8, Glud1, Shld2, Ang6, Gnpnat1, ENSMUSG00000086124, Gmfb, Samd4, Gm49204, Pip4p1, Pnp2,
Gm49038, Rnase11, Ang2, Zfp219, Gm49086, Gm23758, Tox4, Rab2b, Oxa1l, Mir686, Acin1, 1700123O20Rik, Slc7a8, Bcl2l2, Gm20521, Emc9, Ipo4, Mdp1, Dhrs1, Nop9, Cideb, Sap18, Mir3077, Ska3, Mrpl57,
Gm16301, Arl11, Dleu2, ENSMUSG00000097997, ENSMUSG00000098626, Stmn4, Dpysl2, Gm5464, Ppp3cc, Gm4240, Nudt18, Gm49293, ENSMUSG00000115085, Rb1, Itm2b, Htr2a, Lrrc63, Lcp1, Slc25a30, Kctd4, Tsc22d1, 1700108F19Rik, Rgcc, Kbtbd7, Sugt1,
Tdrd3, Tbc1d4, ENSMUSG00000088971, Mir5130, Kctd12, Gm31072, 1700100I10Rik, ENSMUSG00000115774, Dzip1, Gm54621, Ptger4, Gm16311, Fyb1, Nipbl, Spef2, Zfr, Basp1, Gm5468, Ank, Ropn1l, Gm49208, Mtdh, Gm24523, Spag1, Gm10384,
Klf10, Azin1, Gm49077, Atp6v1c1, Eny2, Nudcd1, Ebag9, Trps1, Ext1, 9130401M01Rik, Zhx1, Gm29394, Gm23475, Fbxo32, Gm15943, Gm37947, ENSMUSG00000098308, Asap1, Zfat, ENSMUSG00000116294, Slc45a4, Mir3079, Scrt1, Gpt, Slc33a2,
Csf2rb, Gm26329, Lgals2, Triobp, Josd1, ENSMUSG00000116125, Syngr1, Rps19bp1, Enthd1, Tnrc6b, Pheta2, n-R5s41, Ndufa6, Cdpf1, Ppp6r2, Zcrb1, Pphln1, Ccnt1, Spmip11, Drc2, Gm8973, Mcrs1, 1700120C14Rik, Gm49478, Smarcd1,
Cers5, Gm25897, Gm18890, ENSMUSG00000100084, Atf1, Gm5475, Tfcp2, Smagp, Galnt6, I730030J21Rik, AU021063, ENSMUSG00000115983, Map3k12, Tarbp2, D930007P13Rik, Cbx5, Hnrnpa1, Nckap1l, Zfp263, Naa60, Gm15885, Tfap4, ENSMUSG00000087168, Mettl22, Pmm2,
Tmem186, Carhsp1, Tnp2, Ercc4, Pla2g10, Pla2g10os, Mpv17l, Pdxdc1, ENSMUSG00000116324, Thap7, Gm49785, A930003A15Rik, ENSMUSG00000099233, Gm49598, ENSMUSG00000088049, Alg3, Eef1akmt4, Eef1ece2, Magef1, Vps8, Etv5, 9230117E06Rik, Rtp4, Opa1, Fam43a,
Acap2, Ppp1r2, Pcyt1a, Rubcn, Lmln, Heg1, Hacd2, ENSMUSG00000116840, Parp9, Dtx3l, Fam162a, Mix23, Cd86, Fbxo40, Cd200r1, Cd200r4, Alcam, Gm26369, Cep97, Rpl24, Gm28037, Zbtb11, ENSMUSG00000102101, Pcnp, ENSMUSG00000116999,
Ftdc1, Arl13b, 4930453N24Rik, Gm49604, Mrpl39, App, Cct8, B130034C11Rik, ENSMUSG00000055972, Tiam1, Scaf4, Cfap298, ENSMUSG00000116607, Ifnar1, Ifngr2, ENSMUSG00000097139, Setd4, ENSMUSG00000116589, Mx2, A630089N07Rik, Tfb1m, 1700102H20Rik, Arid1b, 3300005D01Rik, Synj2,
Tmem181a, Dynlt1a, Dynlt1f, Rsph3a, Gm1604a, Qki, Prkn, Pacrg, ENSMUSG00000093998, ENSMUSG00000085705, Gm49121, Tbp, Psmb1, Fpr1, Fpr2, Fpr3, Zfp677, Zfp51, Gm49691, Zfp995, Zfp943, Zfp942, Gm7805, Zfp947, Zfp944,
Zfp758, Zfp946, Zfp40, Zfp13, Tedc2, Ccnf, Mlst8, Pkd1, Tmem204, Prss29, ENSMUSG00000117577, Rab40c, Gm16278, Rab11fip3, Gm50007, Phf1, Itpr3, Gm49773, Ilrun, Fance, Fkbp5, ENSMUSG00000117007, Ppil1, Pi16, Pdxk-ps,
ENSMUSG00000097305, Akap8l, Zfp952, Zfp81, Myo1f, Kifc1, Slc39a7, Rxrb, Gm20427, H2-Eb1, ENSMUSG00000092415, H2-Ea, Snord52, Hspa1b, Vars1, ENSMUSG00000096022, Ddx39b, Gm22589, Gm25128, H2-D1, H2-T24, H2-T23, ENSMUSG00000073405, BC023719, Gm20495,
ENSMUSG00000092317, Ppp1r11, Or1o11, Or5v1, Or5v1b, Or2h15, Clic5, ENSMUSG00000070209, Klc4, Cnpy3, Treml4, Mocs1, Gm20540, Gm49901, Sgo1, Dpp9, Kdm4b, Dus3l, Mllt1, Dennd1c, Tubb4a, Tnfsf9, Tnfsf14, C3, Fer,
Gm17133, Rab31, ENSMUSG00000094158, ENSMUSG00000073374, Tgif1, Gm9320, Myl12a, Gm49909, Ypel5, Gm25406, Dpy30, Gm31328, Gm31645, Birc6, Prkd3, Gm17315, Gm19689, Pkdcc, Eml4, Prkce, Rhoq, Gm24648, ENSMUSG00000117361, Gm4832, Mettl4,
2700099C18Rik, Gm20939, Gm6225, Svil, Rab18, Gm18526, Gm50079, Mir1b, Gprasp3, Cabyr, Hrh4, Gm50093, Taf4b, Trappc8, ENSMUSG00000086287, Rprd1a, Slc39a6, Polr2d, Gm26533, Sft2d3, Iws1, Stard4, Nrep, Gm10549, Fam13b,
Ecscr, Cystm1, Tmco6, ENSMUSG00000065145, ENSMUSG00000103081, Arap3, Yipf5, Rbm27, Gm4013, Ap3s1, Atg12, Tnfaip8, Csnk1g3, Phax, Aldh7a1, Marchf3, Prrc1, Dctn4, Synpo, Slc26a2, Ppargc1b, Arhgef37, Bvht, Gm50104, Oacyl,
Seh1l, Gm26910, Tcf4, F830208F22Rik, Slc14a1, Setbp1, Slc66a2, Gm36608, Ndufs8, Gstp1, Actn3, B4gat1, Gm50388, Pacs1, Sipa1, Gm37376, Malat1, Arl2, Stx5a, Tex54, Tmem179b, Polr2g, Snora57, 1810009A15Rik, Mir5136,
Gm49416, Ints5, Ganab, Ahnak, Gm50346, Fads2, Pepf, Ccdc86, Ms4a7, Ms4a6c, Mrpl16, Patl1, Osbp, Gm45116, Or4d6, Glyat, Psat1, ENSMUSG00000046388, Prune2, Gm50276, Gm50277, Zfand5, 1110059E24Rik, Abhd17b, 2410080I02Rik,
Ptar1, Fxn, Gm24252, Smarca2, Cdc37l1, Ak3, ENSMUSG00000100075, Cd274, Brd10, Asah2, Rnls, Hectd2, Ppp1r3c, Btaf1, Marchf5, Cep55, Zfp518a, Mir8092, Got1, 4933403J19Rik, Dnmbp, Scd4, Hif1an, Ldb1, Pprc1,
Wbp1l, As3mt, Taf5, ENSMUSG00000118369, Ccdc186, Ablim1, 4930449E18Rik, 1810007D17Rik, ENSMUSG00000043623, Fam204a, Prlhr, Eif3a, Gm22005, Sephs1, Nudt5, Cdc123, Usp6nl, Celf2, Gm13261, Rbm17, Il15ra, Stam, Stamos, Mir7655, Otud1,
Etl4, Enkur, Thnsl1, Gm13357, Hnmt, Gm13411, Nelfb, Slc34a3, Sapcd2, Lhx3, Gm27196, Dnlz, ENSMUSG00000086779, Sec16a, 0610009E02Rik, Snhg7os, ENSMUSG00000076364, Brd3os, Wdr5, Tsc1, Gm13393, Setx, Urm1, Gle1, Sptan1,
Dync2i2, Pkn3, Zer1, Endog, Crat, Ptpa, Cstad, ENSMUSG00000075416, BC005624, Usp20, Abl1, Gm13427, LOC139307843, Swi5, Ciz1, Niban2, Gm13523, Gapvd1, Hspa5, Psmd5, Traf1, Cntrl, Gsn, Pdcl, ENSMUSG00000085201,
Gm13474, Kynu, Arhgap15os, Qtman, ENSMUSG00000098320, Tnfaip6, Stam2, Prpf40a, Gpd2, ENSMUSG00000054181, Gm13535, Upp2, Pkp4, Ccdc148, Gm13551, Baz2b, ENSMUSG00000086603, ENSMUSG00000082330, Ifih1, Gm13590, Scn1a, ENSMUSG00000085386, Gm37159, Gm37651, Ssb,
Ubr3, Dcaf17, Pdk1, Cdca7, ENSMUSG00000085387, Rbm45, Fkbp7, Ube2e3, Gm22606, Nckap1, Tfpi, Or5j3, Ptprj, ENSMUSG00000085471, Mtch2, ENSMUSG00000091037, Celf1, Psmc3, Gm13778, Gm23390, Cstpp1, Dgkz, Phf21a, ENSMUSG00000085261, Accs,
ENSMUSG00000083009, ENSMUSG00000075020, Iftap, Traf6, Ldlrad3, Cd44, Qser1, Prrg4, Pax6, Nop10, Slc12a6, ENSMUSG00000096764, Dph6, Gm13972, Fam98b, Ccdc9b, Phgr1, Bahd1, Vps18, Ino80, Vps39, Haus2, Lrrc57, Mapda, Lcmt2,
Serf2, Serinc4, Wdr76, Mfap1a, Frmd5, Spg11, Slc28a2, ENSMUSG00000081219, Spata5l1, Bloc1s6, Bloc1s6os, Secisbp2l, Usp50, Ciao1, Tmem127, Mrps5, Zfp661, Bub1, Gm14010, Zc3h6, Gm10762, Ttl, ENSMUSG00000087151, Slc20a1, Gm56350,
Il1a, Stk35, Snrpb, Cpxm1, ENSMUSG00000077004, Ap5s1, Gpcpd1, Bmp2, ENSMUSG00000086450, Snord17, Rbbp9, Sec23b, Slc24a3, Gm11759, ENSMUSG00000083014, Thbd, Cd93, Gzf1, Napb, Cstdc2, Cst3, Cst7, Srxn1, Mir5622, Dusp15,
Ttll9, Tm9sf4, Pofut1, Chmp4b, Trp53inp2, Acss2, Gm15557, Gdf5, Rpl21-ps9, ENSMUSG00000088637, Aar2, Ctnnbl1, Ppp1r16b, Lpin3, Gm16751, Ift52, Gm14254, Sys1, Snx21, Pltp, Ncoa5, Trp53rka, Gm11460, Slc9a8, Gm14321,
ENSMUSG00000086348, ENSMUSG00000085949, Aurka, Cstf1, Gm14403, Slco4a1, Ppdpf, Gm17806, Gm38335, E2f5, Sirpb1c, Dnajc5b, Hps3, Gyg1, Mir3092, Eif5a2, 1700112D23Rik, Sec62, ENSMUSG00000097786, Prkci, Gm38025, Zfp639, Intu, ENSMUSG00000105258, ENSMUSG00000102510,
Cog6, C130075A20Rik, Exosc8, Alg5, Tsc22d2, ENSMUSG00000036381, Gm24382, P2ry1, Slc33a1, Gm26850, Mir8120, Nmd3, Gm37256, 6430573P05Rik, Tmem144, Gm42476, Ctso, Cd5l, ENSMUSG00000093230, Arhgef11, Nes, Bcan, Cct3, Tsacc, Mir7011,
Ubqln4, Ssr2, ENSMUSG00000104333, Syt11, 1500004A13Rik, Efna1, Cks1b, Adar, Ltap1, Gm53012, Snapin, S100a3, Gm43774, Selenbp1, ENSMUSG00000085956, Mir8099-1, Cdc42se1, Mllt11, Cers2, ENSMUSG00000093424, Gm37500, Mcl1, Ecm1, Bola1, H2ac21,
H2ac20, Gm15444, ENSMUSG00000106431, ENSMUSG00000097299, ENSMUSG00000097539, Rnf115, Polr3c, Gm42782, Acp6, Prkab2, Tent5c, Gm12485, Gm43463, Gm42941, Mab21l3, Gm43241, Sike1, Csde1, Gm43061, Olfml3, Gm10964, Gm42700, Lrig2, ENSMUSG00000105659, ENSMUSG00000105355,
4930564D02Rik, ENSMUSG00000104835, Lrif1, Cd53, Csf1, Gstm2, Gstm4, Atxn7l2, Sars1, Taf13, Clcc1, Prpf38b, ENSMUSG00000105371, Gm9889, Mir669n, Slc72a1, ENSMUSG00000106125, Snx7, Gm42664, Rwdd3, Bcar3, Fnbp1l, Sec24d, Mettl14, Gm43010,
Gm42514, Larp7, Zgrf1, Egf, Gm42663, Bdh2, Cisd2, Slc39a8, Adh5, ENSMUSG00000105396, Stpg2, Pdlim5, Gbp2b, Lmo4, ENSMUSG00000106361, 2410004B18Rik, Ssx2ip, Gm16325, Adgrl2, ENSMUSG00000105797, ENSMUSG00000105698, Zzz3, Lrriq3, Fpgt, Gm37482,
Zranb2, Depdc1a, Chchd7, Plekhf2, Ndufaf6, Dpy19l4, Tmem67, Gm11874, Rmdn1, ENSMUSG00000078772, Wwp1, 4930480G23Rik, Ccnc, Tstd3, Usp45, Pnisr, Gm11903, Map3k7, Casp8ap2, Mdn1, ENSMUSG00000081592, Lyrm2, Bag1, Chmp5, Ubap1,
Kif24, Nudt2, Galt, Atosb, Ccdc107, ENSMUSG00000087142, Tpm2, Gne, Stra6l, Gm568, Tgfbr1, Alg2, Sec61b, ENSMUSG00000098518, ENSMUSG00000080850, Zfp189, Mrpl50, Smc2, Smc2os, Abca1, ENSMUSG00000081504, ENSMUSG00000084404, Ptpn3, Ugcg, Inip,
Rnf183, Rgs3, Gm11216, ENSMUSG00000088367, Gm11250, Dmac1, Gm27046, Rraga, Dennd4c, Rps6, Mir491, Gm13273, Ift74, Junos, ENSMUSG00000085710, Patj, Gm12681, ENSMUSG00000085581, Czib, Tut4, Nrdc, Mir761, Calr4, Eps15, Cdkn2c,
Atpaf1, Tmem69, Nasp, Akr1a1, Gm25137, Urod, Hectd3, Dynlt4, ENSMUSG00000094405, Rnf220, Med8, Szt2, ENSMUSG00000086683, Mir1957a, Gm12868, Zfp691, Ppih, Foxo6, Mir30c-1, Nfyc, Exo5, Zfp69, Mycl, 1700021L23Rik, Mtf1,
Cdca8, Airim, Thrap3, Nhsl3, Tmem39b, Ptp4a2, ENSMUSG00000084869, ENSMUSG00000084105, Med18, Gm22767, Map3k6, Cd52, Pdik1l, Aunip, Ldlrap1, Gm13006, Fuca1, Hmgcl, Cdc42, Pink1, ENSMUSG00000098364, Tmco4, Akr7a5, Slc66a1, Arhgef10l,
Gm13031, 4930455G09Rik, Pramel12, Mthfr, Pgd, Pik3cd, Slc25a33, ENSMUSG00000084807, Gm53001, ENSMUSG00000082140, Acot7, ENSMUSG00000098385, Prxl2b, Pex10, Faap20, Mib2, Mrpl20, Sdf4, B3galt6, Gm16008, Samd11, ENSMUSG00000111895, ENSMUSG00000106658, Cdk6, Gatad1,
Wdr46-ps, Cyp51, Gm43728, Gtpbp10, ENSMUSG00000078183, Sema3c, Cd36, Gnat3, Magi2, Gm29254, Gm43214, Orc5, 5031425E22Rik, ENSMUSG00000105987, Gm22054, Agap3, Chpf2, Prkag2os1, Kmt2c, Paxip1, Insig1, Gm26608, Hadha, Hadhb, Slc35f6,
Mir5625, Agbl5, Slc5a6, Atraid, Zfp513, Ift172, AI839979, Gm43809, Fam193a, Gm43457, Gm22847, Sh3bp2, Rgs12, Sh3tc1, Tbc1d14, Gm40318, Jakmip1, Stx18, Gm42551, Lcorl, ENSMUSG00000105459, Dhx15, 8030423F21Rik, Pcdh7, Gm42635,
Gm42639, Gm42484, Pgm2, C030018K13Rik, Gm42565, Tlr1, Klhl5, Gm42725, Gm22929, Yipf7, Nipal1, Slain2, Ociad1, ENSMUSG00000107272, Srd5a3, Cep135, Mir5098, Uba6, Rufy3, Ppbp, Gm43086, Cdkl2, Ppef2, Septin11, Gm43173,
Ccng2, Gm42714, Anxa3, Gm42603, Gm33370, Gm33100, Paqr3, Antxr2, Gm42759, Gpat3, ENSMUSG00000087611, ENSMUSG00000105097, 9430085M18Rik, Arhgap24, ENSMUSG00000104684, Gm15844, Gm43333, Gm42793, Thoc2l, Cdc7, Gm22557, Btbd8, Gm43592, Evi5, Ccdc18,
Tmed5, Slc49a3, Pcgf3, ENSMUSG00000072762, A430073D23Rik, Golga3, ENSMUSG00000086247, Gm42596, Ep400, Gm15559, Gm42780, ENSMUSG00000099219, Gm27680, Srrd, Hps4, Ccdc121rt3, Gm42797, ENSMUSG00000107054, ENSMUSG00000081282, Hrk, Gm43275, Gm15690, Ddx54, Rita1, Gm42657,
Gm43068, Oas3, Gm43069, Rpl6, Gm26205, Gm43420, Gm15547, Mapkapk5, Adam1a, Gm42878, Hvcn1, Pptc7, Rnf34, Kdm2b, A930024E05Rik, Psmd9, Bcl7a, ENSMUSG00000087336, Gm42908, Gtf2h3, Eif2b1, Gm10382, Psph, Chchd2, Tyw1,
Rcc1l, B230377A18Rik, Clip2, Mir7228, Bcl7b, Hip1, Znhit1, Zkscan1, ENSMUSG00000089783, Gm43645, Trappc14, 6330418K02Rik, Zfp157, Pdgfa, 6330403L08Rik, Get4, Nudt1, Snx8, Lfng, Gm43703, Fbxl18, Bri3, Gm43563, Atp5mf, Cdk8,
Gm42883, Pomp, ENSMUSG00000106899, ENSMUSG00000106733, Gm24105, ENSMUSG00000105790, Sem1, Ica1, Tes, Cav2, Met, ENSMUSG00000098525, ENSMUSG00000098874, Fam3c, Wasl, Tnpo3, Smo, Ahcyl2, Nrf1, Plxna4os1, Slc35b4, Gm13862, Cyren, Cnot4, Stmp1,
Ift56, Hipk2, 8030453O22Rik, Gm38294, Rny1, Zfp282, Zfp862-ps, Zfp775, Snx10, Skap2, Gm44077, ENSMUSG00000099068, Hibadh, Gm24355, Znrf2, Ggct, Vmn1r21, Abcg2, Gm31520, Vmn1r39, Gm4761, Krcc1, Mir8112, Rnf103, Chmp3,
ENSMUSG00000107406, Rnf181, ENSMUSG00000107610, ENSMUSG00000107830, Hk2, Tlx2, Dctn1, Gm10445, Pcyox1, C87436, A430078I02Rik, ENSMUSG00000101655, ENSMUSG00000093162, Gm44292, Snrnp27, Gmcl1, Gm44036, D6Ertd527e, ENSMUSG00000108120, Gm45140, Ruvbl1, Plxna1, Slc41a3, ENSMUSG00000097693, 1810044D09Rik,
Nr2c2, Uba3, Arl8b, Srgap3, Gm44081, Mtmr14, Brk1, Sec13, Gm44079, Tmem40, Tmcc1, ENSMUSG00000093105, Csgalnact2, Ankrd26, Fbxl14, Mir706, Kdm5a, Hdhd5, Phc1, Necap1, Clec4a4, Gm44132, C1rl, C1s1, Tpi1,
Akap3, Ferry3, Foxm1, Klrb1a, Gm43914, Mir680-1, Gm44135, ENSMUSG00000108263, ENSMUSG00000107728, Gpr19, 2810454H06Rik, Smco3, Eps8, Aebp2, Ldhb, Cmas, Etnk1, Gm43909, Gm17216, Gm23462, Amn1, Gm44151, ENSMUSG00000085039, Leng1, Gm15929,
Rpl28, Gm5320, Gm45841, Gm36371, Gm45069, Zscan18, Zfp110, Zbtb45, Fosb, Trappc6a, Bloc1s3, Nkpd1, Pvr, ENSMUSG00000090075, Zfp235, Zfp109, Phldb3, Dedd2, ENSMUSG00000108523, Zfp526, ENSMUSG00000108553, Bckdha, Exosc5, 2310022A10Rik, Akt2,
Zfp974, Gm26891, Timm50, Pak4, Acp7, Rasgrp4, Kcnk6, Zfp568, Zfp382, Capns1, Gm26810, E130208F15Rik, Lrfn3, Cox6b1, Sbsn, Fxyd5, Mir7050, ENSMUSG00000104113, Garre1, Lsm14a, ENSMUSG00000108732, Slc7a9, Dpy19l3, Zfp975, Siglecf,
Etfb, Etfbl, Zfp175, Klk1b1, Klk1b9, Gm44756, Klk1b11, Josd2, Vrk3, Zfp473, ENSMUSG00000074141, Akt1s1, Tbc1d17, Mir707, Ptov1, Med25, Rpl13a, Ldha, Tsg101, Gm45737, Uevld, Spty2d1, Gm32031, Ptpn5, Htatip2,
Gas2, Svip, Nipa2, ENSMUSG00000087178, Atp10a, Gm44937, Fan1, Tars3, Gm44752, Gm44686, Gm44835, Gm44950, Zfp710, Hddc3, Efl1, Saxo2, Mex3b, ENSMUSG00000109383, Stard5, Gm16638, ENSMUSG00000085080, Zfand6, 2610206C17Rik, Ccdc90b, Gm26862,
Gm15416, Gm44633, Ints4, Myo7a, Emsy, Coa4, Rab6a, Mrpl48, Gm44545, P2ry2, Arap1, ENSMUSG00000110301, Art2b, Xntrpc, Rnf121, Xndc1, Rrm1, Or52b4i, Trim68, Or52f1-ps1, ENSMUSG00000086414, Eif3f, Tmem9b, 4930431P19Rik, Zfp143,
ENSMUSG00000073867, Swap70, Adm, Tead1, ENSMUSG00000085945, ENSMUSG00000108461, Nucb2, ENSMUSG00000084492, Gm45084, Eef2k, Polr3e, ENSMUSG00000058050, ENSMUSG00000053358, Spns1, Rabep2, Cln3, Apobr, Kif22, Zg16, Zfp768, Zfp689, B130055M24Rik, Srcap, 1700008J07Rik, Stx4a,
Kat8, Cox6a2, ENSMUSG00000093125, Gm44674, ENSMUSG00000086108, 2310057M21Rik, Pstk, Fam53b, Uros, Bccip, Ptpre, 5830432E09Rik, Gm45440, Lrrc27, Stk32c, Gm45328, Pwwp2b, Inpp5a, Utf1, Adam8, Sirt3, Psmd13, Cd151, Tollip, Gm49369,
Ctsd, Tspan32os, Gm44732, Nap1l4, Cttn, Ppfia1, Ccnd1, Snapc2, Ccl25, Elavl1, 4833411C07Rik, ENSMUSG00000109291, Tubgcp3, Cdc16, Agpat5, Gm15816, Gm45412, Tacc1, Nsd3, Thap1, ENSMUSG00000110345, Tti2, Snord13, Mak16, Gsr,
ENSMUSG00000054247, Gm45469, Pdlim3, Cfap97, Gm16675, Gm45479, Trappc11, Ing2, ENSMUSG00000074357, ENSMUSG00000110289, Nek1, Palld, Cpe, Gm32568, Psd3, Gm15654, Slc18a1, Zfp781a, Zfp868, Atp13a1, Zfp866, Gmip, ENSMUSG00000109523, Pgpep1, Pik3r2,
ENSMUSG00000100691, Nr2f6, Slc27a1, Zfp709, Zfp617, Fam32a, Nwd1, ENSMUSG00000093276, Arhgap10, ENSMUSG00000097882, ENSMUSG00000094594, Il15, Scoc, ENSMUSG00000110478, Pkn1, Asf1b, Gm10644, Misp3, Mir1199, Yju2b, G430095P16Rik, Tnpo2, Man2b1, Itfg1, Phkb,
Gm27169, Snx20, Nod2, Gm45640, Aktip, Katnb1, Usb1, Zfp319, Cdh5, Cklf, Cbfb, Phaf1, Hsf4, Elmo3, Nfatc3, Utp4, Chtf8, Derpc, Terf2, Mir7075, Dhodh, ENSMUSG00000077549, Cmtr2, Aars1, Glg1,
Mon1b, ENSMUSG00000090217, Sdr42e1, Taf1c, Cotl1, Klhl36, Banp, Gm27011, Cdt1, Trappc2l, Galns, Ankrd11, 2810013P06Rik, Ccsap, Tarbp1, Gm31718, Gm45746, Zfp1006, Gm32856, Cwf19l2, Kbtbd3, Aasdhppt, Msantd4, Mmp10, Mmp27,
Mir5618, Endod1, Bkgd, 4930540M03Rik, Slc36a4, Gm19174, Fbxl12, Ubl5, Shfl, Eif3g, Keap1, Smarca4, Gm16164, Dpy19l1, Gm47772, Gm48272, Gm25346, Gm7244, Gm31408, Arhgap32, Dcps, Tirap, Gm47963, Or8c9, Or8b3b,
Vwa5a, Or8b55, Or8d23, Or8g37, ENSMUSG00000110747, 1700063D05Rik, Gm48736, ENSMUSG00000110981, Sorl1, Sc5d, Oaf, Usp2, Slc37a4, Gm26306, ENSMUSG00000060380, Phldb1, Atp5mg, ENSMUSG00000111082, ENSMUSG00000111241, Cep164, Gm48529, Sidt2, Gm47198, Layn, Mir34b,
Mir34c, Ddx10, Pstpip1, Hmg20a, Peak1, Imp3, Ppcdc, Cox5a, Tle3, Glce, Mir5133, Calml4, Lctl, ENSMUSG00000093239, Dis3l, Hacd3, Dpp8, Parp16, Gm17749, Pif1, Zfp609, Rps27l, Anxa2, Rnf111, Mindy2,
Gm10642, Polr2m, Tcf12, Gm19353, Gm27255, Cilk1, ENSMUSG00000087052, Mto1, Gm17324, Gm20648, Ibtk, ENSMUSG00000103715, Ube3d, Me1, A330041J22Rik, ENSMUSG00000094179, ENSMUSG00000094263, Snhg5, Zfp949, Bcl2a1a, Gm47409, Gm17944, Plscr2, Gm29395, Gm47168,
Spsb4, Nmnat3, Copb2, ENSMUSG00000051074, Faim, Pccb, Cdv3, Wdr82, Parp3, Mapkapk3, Hyal1, 4921523L03Rik, Usp19, Slc26a6, Uqcrc1, Nme6, ENSMUSG00000070282, Gm4644, Setd2, Myd88, Acaa1a, Slc22a14, Acvr2b, Rpsa, Snora62,
ENSMUSG00000111498, 5830454E08Rik, Gm47069, Gm17157, Ulk4, ENSMUSG00000110863, Gm39465, Abhd5, Zfp445, Ccr5, Pqbp1, Timm17b, Ebp, Xk, Mid1ip1, Atp6ap2, 5730405O15Rik, Mir221, Mir222, Cdk16, Cfp, Wdr44, Gm25624, Dock11, Lamp2,
Zfp449, Eola1, ENSMUSG00000085284, Slc6a8, Gdi1, Fam50a, F8, Vbp1, Pls3, Prkx, Gk, Zfx, Msn, ENSMUSG00000085314, Gm14902, Cxcr3, ENSMUSG00000084284, Nap1l2, Jpx, ENSMUSG00000099189, Uprt, Tlr13, Brwd3, 2810403D21Rik, Cstf2,
Btk, Morf4l2, Prps1, Acsl4, Rtl9, Gm8202, Sat1, ENSMUSG00000055109, Mbtps2, Eif1ax, Txlng, Ctps2, Zrsr2, Gemin8, Trappc2
